Gene set: TALAZOPARIB
Species: Homo sapiens
Database: Harmonizome dataset DGIdb Drug Targets 2026
Link: https://dgidb.org/results?searchType=drug&searchTerms=TALAZOPARIB
Set type: drug
Association: protein-drug associations by data aggregation and curation
Measurement: association by data aggregation

Genes (31):
- MRE11 (MRE11 double strand break repair nuclease)
- NBN (nibrin)
- PALB2 (partner and localizer of BRCA2)
- SLFN11 (schlafen family member 11)
- RAD51D (RAD51 paralog D)
- BRCA2 (BRCA2 DNA repair associated)
- FANCA (FA complementation group A)
- RAD51C (RAD51 paralog C)
- ATRX (ATRX chromatin remodeler)
- PSMD4 (proteasome 26S subunit ubiquitin receptor, non-ATPase 4)
- MLH1 (mutL homolog 1)
- ASAH1 (N-acylsphingosine amidohydrolase 1)
- DNMT3A (DNA methyltransferase 3 alpha)
- TET2 (tet methylcytosine dioxygenase 2)
- PARP2 (poly(ADP-ribose) polymerase 2)
- ATR (ATR checkpoint kinase)
- MYCN (MYCN proto-oncogene, bHLH transcription factor)
- PARP1 (poly(ADP-ribose) polymerase 1)
- ATM (ATM serine/threonine kinase)
- CDK12 (cyclin dependent kinase 12)
- IDH2 (isocitrate dehydrogenase (NADP(+)) 2)
- CHEK2 (checkpoint kinase 2)
- BRCA1 (BRCA1 DNA repair associated)
- RB1 (RB transcriptional corepressor 1)
- PTEN (phosphatase and tensin homolog)
- NRAS (NRAS proto-oncogene, GTPase)
- IDH1 (isocitrate dehydrogenase (NADP(+)) 1)
- ERBB2 (erb-b2 receptor tyrosine kinase 2)
- BRAF (B-Raf proto-oncogene, serine/threonine kinase)
- FLT3 (fms related receptor tyrosine kinase 3)
- EGFR (epidermal growth factor receptor)
